Organism: Rattus norvegicus
Source: Rat Genome Database disease ontology annotations
Further genes annotated only to more specific terms: 2661
Evidence codes: ISO sequence orthology

Genes annotated directly (3):
- F3 (coagulation factor III, tissue factor): ISO PMID:21037076
- Fech (ferrochelatase): ISO from CTD PMID:10464147
- Magee1 (MAGE family member E1): ISO from CTD PMID:30515189

Disease: bile duct disease
A biliary tract disease located in one or more bile ducts.
Identifier: DOID:4138
Synonyms: bile duct diseases; bile duct disorder; disorder of bile duct
Parent terms: is a biliary tract disease
Child terms with annotated genes: Caroli syndrome (1); cholestasis (363); biliary atresia (20); common bile duct disease (9); fascioliasis (2); choledochal cyst (8); Bile Duct Neoplasms (2351); Cholangiofibrosis (5); cholangitis (31)
